regulation of transcription from RNA polymerase II promoter (GO:0006357)
Caenorhabditis elegans, WormEnrichr library GO Biological Process 2018

Set type: genes annotated to a Gene Ontology biological process

Genes (96):
hda-3, brc-1, nob-1, dpl-1, rars-1, F10E7.11, hda-1, zip-11, pag-3, fkh-2, hda-4, dbl-1, cdk-12, mdt-8, nhr-80, ces-1, egrh-2, ZK1127.3, cyh-1, lim-6, grh-1, elpc-4, fax-1, gtf-2H2C, B0336.13,
elpc-3, atfs-1, tag-243, F22G12.4, hlh-30, mys-2, snfc-5, let-381, daf-4, fkh-6, mrg-1, dop-3, atf-2, lin-1, gtf-2A2, mef-2, mys-4, hda-2, nsy-7, end-1, Y105C5A.1, mnat-1, ceh-93, unc-129, zip-3,
tra-1, hbl-1, ceh-89, rhgf-2, dro-1, lin-9, tax-4, lex-1, ccnk-1, fkh-8, sin-3, uri-1, T26A8.4, atf-4, sur-2, egrh-1, apr-1, mys-1, dve-1, ast-1, daf-1, bar-1, svh-5, sex-1, pie-1,
crtc-1, fkh-9, pros-1, T22F3.12, met-2, hlh-34, arid-1, dcp-66, blmp-1, eif-2beta, unc-3, tax-2, mdt-4, mdt-6, daf-3, hsf-1, atf-7, zip-9, gtf-2H3, pmk-1, fkh-10
